epidermis development
Canis lupus familiaris, Gene Ontology annotations

The process whose specific outcome is the progression of the epidermis over time, from its formation to the mature structure. The epidermis is the outer epithelial layer of an animal, it may be a single layer that produces an extracellular material (e.g. the cuticle of arthropods) or a complex stratified squamous epithelium, as in the case of many vertebrate species.

Identifier: GO:0008544
Parent terms: is a tissue development; is a animal gross anatomical part developmental process
Child terms with annotated genes: epidermal cell differentiation (71); epidermis morphogenesis (10); skin epidermis development (39)
Aspect: biological process
Evidence codes: IBA biological aspect of ancestor; IEA electronic annotation; ISS sequence or structural similarity

Genes annotated directly (6):
- KRTDAP (keratinocyte differentiation associated protein): involved in, IEA; IBA
- PPARA (peroxisome proliferator activated receptor alpha): involved in, ISS
- SCEL (sciellin): involved in, IBA; IEA
- SPINT1 (serine peptidase inhibitor, Kunitz type 1): involved in, IBA; IEA
- SVEP1 (sushi, von Willebrand factor type A, EGF and pentraxin domain containing 1): involved in, IBA
- ZNF750 (zinc finger protein 750): involved in, IBA; IEA

Genes annotated directly: involved in, IEA (7):
ACER1, KRT10, EDAR, A0A8I3PSR5, A0A8I3PNN0, HDAC3, MANSC4

Further genes annotated to more specific terms (97):
- CLIC4 (chloride intracellular channel 4)
- SLC4A7 (solute carrier family 4 member 7)
- NFKBIZ (NFKB inhibitor zeta)
- ANXA1 (annexin A1)
- KDF1 (keratinocyte differentiation factor 1)
- TGM1 (transglutaminase 1)
- FOXI3 (forkhead box I3)
- KRT127 (keratin 127)
- WNT10A (Wnt family member 10A)
- KRT3 (keratin 3)
- KRT84 (keratin 84)
- KRT27 (keratin 27)
- ALOXE3 (arachidonate lipoxygenase 3)
- GRHL3 (grainyhead like transcription factor 3)
- KRT2 (keratin 2)
- OVOL3 (ovo like zinc finger 3)
- INHBA (inhibin subunit beta A)
- EPHA2 (EPH receptor A2)
- LSR (lipolysis stimulated lipoprotein receptor)
- CYSRT1 (cysteine rich tail 1)
- IFT22 (intraflagellar transport 22)
- MYO6 (myosin VI)
- KRT25 (keratin 25)
- PLS1 (plastin 1)
- ELOVL1 (ELOVL fatty acid elongase 1)
- A0A8I3PRP9
- MED1 (mediator complex subunit 1)
- DLX3 (distal-less homeobox 3)
- SOX9 (SRY-box transcription factor 9)
- CLDN1 (claudin 1)
- KRT81 (keratin 81)
- GRXCR1 (glutaredoxin and cysteine rich domain containing 1)
- KRT1 (keratin 1)
- USH1C (USH1 protein network component harmonin)
- KRT88 (keratin 88)
- KRT74 (keratin 74)
- OPN3 (opsin 3)
- IL18 (interleukin 18)
- KRT78 (keratin 78)
- OVOL1 (ovo like transcriptional repressor 1)
- KRT80 (keratin 80)
- TGFB2 (transforming growth factor beta 2)
- KRT73 (keratin 73)
- JAG2 (jagged canonical Notch ligand 2)
- TP63 (tumor protein p63)
- WNT16 (Wnt family member 16)
- TPRN (taperin)
- LOC100683250 (keratin, type II cytoskeletal 3-like)
- RHBDF2 (rhomboid 5 homolog 2)
- SLC39A7 (solute carrier family 39 member 7)
- PI3 (peptidase inhibitor 3)
- CASP3 (caspase 3)
- KRT72 (keratin 72)
- KRT83 (keratin 83)
- MAFB (MAF bZIP transcription factor B)
- WNT5A (Wnt family member 5A)
- IFT27 (intraflagellar transport 27)
- DSP (desmoplakin)
- ERCC2 (ERCC excision repair 2, TFIIH core complex helicase subunit)
- TMEM79 (transmembrane protein 79)
- FZD3 (frizzled class receptor 3)
- LOC119863999
- ALOX12B (arachidonate 12-lipoxygenase, 12R type)
- CSTA (cystatin A)
- GATA6 (GATA binding protein 6)
- ERCC3 (ERCC excision repair 3, TFIIH core complex helicase subunit)
- FA2H (fatty acid 2-hydroxylase)
- PLA2G10 (phospholipase A2 group X)
- DSG1 (desmoglein 1)
- SLC39A2 (solute carrier family 39 member 2)
- KRT82 (keratin 82)
- PLEC (plectin)
- HDAC1 (histone deacetylase 1)
- KRT28 (keratin 28)
- KRT76 (keratin 76)
- KRT85 (keratin 85)
- KCNQ1 (potassium voltage-gated channel subfamily Q member 1)
- KCNMA1 (potassium calcium-activated channel subfamily M alpha 1)
- TXNIP (thioredoxin interacting protein)
- KRT86 (keratin 86)
- PDZD7 (PDZ domain containing 7)
- OVOL2 (ovo like zinc finger 2)
- UGCG (UDP-glucose ceramide glucosyltransferase)
- EXPH5 (exophilin 5)
- PNPLA1 (patatin like phospholipase domain containing 1)
- KRT77 (keratin 77)
- KRT75 (keratin 75)
- CLRN2 (clarin 2)
- TMEM132E (transmembrane protein 132E)
- MYO3B (myosin IIIB)
- ALX4 (ALX homeobox 4)
- KLK14 (kallikrein related peptidase 14)
- POU2F3 (POU class 2 homeobox 3)
- BCL2 (BCL2 apoptosis regulator)
- WHRN (whirlin)
- ALOX12 (arachidonate 12-lipoxygenase, 12S type)
- FLG (filaggrin)
